Organism: Drosophila melanogaster
Source: FlyEnrichr library GO Biological Process GeneRIF
Set type: genes linked to the term through PubMed papers that mention both

Genes (15):
bnl, btl, crb, dpp, Egfr, esg, Lk, lov, pnt, Prp19, serp, Snoo, tei, tyn, vn

Set: trachea morphogenesis (GO:0060439)
